# plasma membrane bounded cell projection morphogenesis (GO:0120039)

Organism: Drosophila melanogaster
Source: FlyEnrichr library GO Biological Process 2018
Set type: genes annotated to a Gene Ontology biological process

Genes (27):
- Appl (beta amyloid protein precursor-like)
- Brd7-9 (Bromodomain containing 7/9)
- bsk (basket)
- Cdc42 (Cell division cycle 42)
- CG10257 (uncharacterized protein)
- CG1463 (uncharacterized protein)
- CG14883 (uncharacterized protein)
- CG16974 (uncharacterized protein)
- CG31871 (uncharacterized protein)
- CG32137 (uncharacterized protein)
- CG4829 (uncharacterized protein)
- CG4842 (uncharacterized protein)
- Dscam2 (Down syndrome cell adhesion molecule 2)
- exex (extra-extra)
- Fmr1 (Fragile X messenger ribonucleoprotein 1)
- GckIII (Germinal centre kinase III)
- Hem (HEM-protein)
- Mbs (Myosin binding subunit)
- Mob4 (MOB kinase activator 4)
- msn (misshapen)
- myd (mayday)
- prominin-like
- Pura (Puratrophin-1-like)
- Rac1 (Rac1)
- Rho1 (Rho1)
- sn (singed)
- Stlk (Ste20-like kinase)
